Organism: Xenopus tropicalis
Source: Gene Ontology annotations
Aspect: biological process
Evidence codes: IBA biological aspect of ancestor

Genes annotated directly (1):
- ahsg (alpha-2-HS-glycoprotein): involved in, IBA

Further genes annotated to more specific terms (1):
- il1b (interleukin 1 beta)

GO term: acute-phase response
An acute inflammatory response that involves non-antibody proteins whose concentrations in the plasma increase in response to infection or injury of homeothermic animals.
Identifier: GO:0006953
Parent terms: is a acute inflammatory response
Child terms with annotated genes: fever generation (1)
